immunodeficiency 31C
Homo sapiens, Rat Genome Database disease ontology annotations

A primary immunodeficiency disease characterized by onset in infancy or childhood of chronic mucocutaneous candidiasis and increased IFNG activation that has material basis in heterozygous gain of function mutation in the STAT1 gene on chromosome 2q32.2.

Identifier: DOID:0111946
Synonyms: autoimmune enteropathy and endocrinopathy-susceptibility to chronic infections syndrome; autosomal dominant immunodeficiency 31C; CANDF7; familial candidiasis 7; IMD31C
Parent terms: is a autosomal dominant disease; is a chronic mucocutaneous candidiasis; is a primary immunodeficiency disease
Evidence codes: IAGP association of genotype and phenotype

Genes annotated directly (3):
- IL21R (interleukin 21 receptor): IAGP from ClinVar PMID:25741868
- STAT1 (signal transducer and activator of transcription 1): IAGP from ClinVar; IAGP from OMIM; IAGP from ClinVar PMID:16199547; 20 more
- TNR (tenascin R): IAGP from ClinVar PMID:25741868
